# Isolated growth hormone deficiency type 3

Organism: Homo sapiens
Source: Enrichr library Rare Diseases GeneRIF ARCHS4 Predictions
Set type: genes associated with a disease
Resource: https://www.ncbi.nlm.nih.gov/gene/about-generif

Genes (200):
ACIN1, ADAMTS7, ADGRL1, ADGRL2, AKIRIN1, ARID3B, ARMCX2, BCL9, BOD1, BUB1B, C13orf42, CACHD1, CACNG7, CAD, CARHSP1, CBS, CBX2, CCAR2, CDC25A, CECR2, CHAF1A, CHD4, CHEK1, CKAP5, CLDN6,
CNMD, CTD-2542C24.3, CYP11A1, CYP17A1, CYP21A2, CYP2S1, DBN1, DDX11, DDX17, DDX42, DHFR, DHX15, DLGAP5, DNMT1, DNMT3B, EHMT2, EIF2AK4, EP400, FARP1, FBN3, FDX1, FGF19, FRAS1, FREM2, FUS,
FZD7, GEMIN5, GINS1, GJA1, GJC1, GLI2, GPC4, GPR176, GTF2I, HCFC1, HES3, HHLA1, HIP1, HMGB3, HNRNPA0, HNRNPA1, HNRNPA2B1, HNRNPA3, HNRNPD, HNRNPK, HNRNPM, HNRNPU, HNRNPUL1, IGF2BP1, IGF2BP3,
ILF3, INCENP, IPO5, JARID2, KDM2B, KDM3B, KHDRBS1, KHSRP, KPNB1, L34079.2, LGR6, LIN28A, LMNB1, LMNB2, LOC102724560, LRRK1, LRRN1, MBTD1, MCM2, MCM3, MCM4, MDN1, MSH2, MTA1, MTA3,
MYH10, NAIF1, NASP, NINL, NLGN2, NLGN4X, NLN, NONO, NR5A1, NSD2, NUP205, PAICS, PARP1, PAWR, PCNA, PFAS, PHC1, PHF13, PLCG1, PNN, PODXL, POLE, POLR2A, POU5F1, PPP1CC,
PPRC1, PROSER1, PRPS1, PRRC2A, PRRC2B, PSIP1, PTBP1, PTK6, PTK7, PTPRS, RBPMS2, RCC2, RCOR2, RP11-589M4.4, RP11-613M10.9, RP11-667F9.1, RRAS2, SALL1, SALL2, SEMA6A, SEPHS1, SERBP1, SFPQ, SFRP1, SKP2,
SLC16A1, SLC7A3, SMARCC1, SMARCD1, SMO, SMPD4, SNRNP200, SOX12, SOX2, SPINDOC, SREBF2, SSRP1, STAR, SUGP2, SULT2A1, SYNGAP1, TAF15, TCF3, TCF7L1, TCOF1, TEAD2, TENT4A, TICRR, TIMELESS, TMEM97,
TMPO, TNRC6A, TRIM24, TRIM28, TRIM71, TRRAP, TUBB, UBFD1, UBTF, UHRF1, UNG, USP44, VANGL2, VRTN, WEE2, XPO1, XRCC5, YLPM1, ZBTB12, ZC3H7B, ZIC3, ZIC5, ZMYM3, ZNF281, ZSCAN10
